Capnocytophaga granulosa ATCC 51502: curated Gene Ontology annotations
Source: UniProt-GOA
Evidence codes: EXP inferred from experiment

diguanylate cyclase activity (molecular function, GO:0052621)
- cdnE (c-di-GMP synthase): enables, EXP PMID:32877915
